# Unclassified ch-ch oxidoreductases, nad or nadp as acceptor (OXRCHCHNAD-U)

Organism: Drosophila melanogaster
Source: FlyBase gene groups

Members (6):
CG9471, su(r), Sc2, CG7840, CG11200, CG16935

Identifier: FBgg0001967
Parent terms: subgroup of Ch-ch oxidoreductases, nad or nadp as acceptor (OXRCHCHNAD)
